autosomal dominant osteopetrosis 1
Xenopus laevis, Alliance of Genome Resources disease annotations

An osteopetrosis characterized by autosomal dominant inheritance of generalized osteosclerosis that is most pronounced in the cranial vault, absence of increased fractures and has material basis in heterozygous mutation in the LRP5 gene on chromosome 11q13.

Identifier: DOID:0110937
Synonyms: autosomal dominant osteopetrosis type 1; autosomal dominant osteopetrosis, type I; OPTA1
Parent terms: is a autosomal dominant disease; is a osteopetrosis
Evidence codes: IEA electronic annotation

Associated genes (1):
- lrp5.L (LDL receptor related protein 5 L homeolog): implicated via orthology, IEA based on LRP5 (Hsa)
